nuclear telomere cap complex
Mus musculus, Gene Ontology annotations

A complex of DNA and protein located at the end of a linear chromosome in the nucleus that protects and stabilizes a linear chromosome.

Identifier: GO:0000783
Parent terms: is a telomere cap complex; is a nuclear protein-containing complex
Child terms with annotated genes: shelterin complex (8); CST complex (3)
Aspect: cellular component
Evidence codes: IBA biological aspect of ancestor; IDA direct assay; IEA electronic annotation; ISO sequence orthology

Genes annotated directly (7):
- Acd (adrenocortical dysplasia): part of, IDA PMID:18185984; IEA; ISO
- Pot1a (protection of telomeres 1A): part of, IDA PMID:17053789; IBA; IEA; ISO
- Pot1b (protection of telomeres 1B): part of, IDA PMID:17053789; IBA; IEA; ISO
- Terf1 (telomeric repeat binding factor 1): part of, IDA PMID:7502076; IBA; IEA; ISO
- Terf2 (telomeric repeat binding factor 2): part of, IEA; ISO
- Terf2ip (telomeric repeat binding factor 2, interacting protein): part of, IEA; ISO
- Tinf2 (Terf1 (TRF1)-interacting nuclear factor 2): part of, ISO

Further genes annotated to more specific terms (4):
Ten1, Terb1, Ctc1, Stn1
